regulation of chondrocyte development
Canis lupus familiaris, Gene Ontology annotations

Any process that modulates the rate, frequency, or extent of the process whose specific outcome is the progression of a chondrocyte over time, from its commitment to its mature state. Chondrocyte development does not include the steps involved in committing a chondroblast to a chondrocyte fate.

Identifier: GO:0061181
Parent terms: is a regulation of chondrocyte differentiation; is a regulation of cell development
Regulates: regulates chondrocyte development
Child terms with annotated genes: negative regulation of chondrocyte development (2); positive regulation of chondrocyte development (1); regulation of chondrocyte hypertrophy (1)
Aspect: biological process
Evidence codes: IEA electronic annotation

Genes annotated directly (2):
- RFLNA (refilin A): involved in, IEA
- RFLNB (refilin B): involved in, IEA

Further genes annotated to more specific terms (1):
- SMAD7 (SMAD family member 7)
